Organism: Caenorhabditis elegans
Source: Alliance of Genome Resources disease annotations
Evidence codes: IEA electronic annotation

Associated genes (2):
- hrpa-1 (Heterogeneous nuclear ribonucleoprotein A1): implicated via orthology, IEA based on HNRNPA1 (Hsa)
- msi-1 (RNA-binding protein Musashi homolog 1): implicated via orthology, IEA based on HRP1 (Sce)

Disease: inclusion body myopathy with early-onset Paget disease of bone with or without frontotemporal dementia 3
An inclusion body myopathy with Paget disease of bone and frontotemporal dementia that has material basis in heterozygous mutation in the HNRNPA1 gene on chromosome 12q13.13.
Identifier: DOID:0111386
Synonyms: IBMPFD3; inclusion body myopathy with early-onset Paget disease with or without frontotemporal dementia 3; MSP3; multisystem proteinopathy 3
Parent terms: is a autosomal dominant disease; is a inclusion body myopathy with Paget disease of bone and frontotemporal dementia
